calcium-dependent cell-cell adhesion
Homo sapiens, Gene Ontology annotations

The attachment of one cell to another cell via adhesion molecules that require the presence of calcium for the interaction.

Identifier: GO:0016339
Parent terms: is a cell-cell adhesion
Aspect: biological process
Evidence codes: IBA biological aspect of ancestor; IDA direct assay; IEA electronic annotation; IMP mutant phenotype; ISS sequence or structural similarity; NAS non-traceable author statement

Genes annotated directly (24):
- ATP2C1 (ATPase secretory pathway Ca2+ transporting 1): involved in, IMP PMID:14632182
- CDH13 (cadherin 13): involved in, IDA PMID:10601632; IBA
- CDH17 (cadherin 17): involved in, ISS; IBA
- CDH22 (cadherin 22): involved in, IBA; IEA
- CDH23 (cadherin related 23): involved in, NAS PMID:11138009
- DCHS1 (dachsous cadherin-related 1): involved in, NAS PMID:9199196
- DSG1 (desmoglein 1): involved in, NAS PMID:1770008
- NLGN1 (neuroligin 1): involved in, NAS PMID:18084303; ISS
- NRXN1 (neurexin 1): involved in, NAS PMID:18084303; ISS
- PCDHB10 (protocadherin beta 10): involved in, NAS PMID:11322959
- PCDHB11 (protocadherin beta 11): involved in, NAS PMID:11322959
- PCDHB13 (protocadherin beta 13): involved in, NAS PMID:11322959
- PCDHB14 (protocadherin beta 14): involved in, NAS PMID:11322959
- PCDHB16 (protocadherin beta 16): involved in, NAS PMID:11322959
- PCDHB2 (protocadherin beta 2): involved in, NAS PMID:11322959
- PCDHB3 (protocadherin beta 3): involved in, NAS PMID:11322959
- PCDHB4 (protocadherin beta 4): involved in, NAS PMID:11322959
- PCDHB5 (protocadherin beta 5): involved in, NAS PMID:11322959
- PCDHB6 (protocadherin beta 6): involved in, NAS PMID:11322959
- PCDHB9 (protocadherin beta 9): involved in, NAS PMID:11322959
- PCDHGB4 (protocadherin gamma subfamily B, 4): involved in, NAS PMID:9199196
- PCDHGC3 (protocadherin gamma subfamily C, 3): involved in, NAS PMID:8508762
- SELL (selectin L): involved in, IMP PMID:28011641
- SELP (selectin P): involved in, IMP PMID:28011641

Genes annotated directly: involved in, IBA (20):
- CDH15 (cadherin 15)
- CDH5 (cadherin 5)
- CDH6 (cadherin 6)
- CDHR3 (cadherin related family member 3)
- CDH24 (cadherin 24)
- CDH2 (cadherin 2)
- CDH26 (cadherin 26)
- CDH9 (cadherin 9)
- CDH4 (cadherin 4)
- CDH8 (cadherin 8)
- CDH19 (cadherin 19)
- PCDH12 (protocadherin 12)
- CDH3 (cadherin 3)
- CDH12 (cadherin 12)
- CDH18 (cadherin 18)
- CDH1 (cadherin 1)
- CDH20 (cadherin 20)
- CDH10 (cadherin 10)
- CDH7 (cadherin 7)
- CDH11 (cadherin 11)

Complexes and other annotated entities (2):
- NLGN1(-SSA-SSB) - NRXN1-beta(-SS4) complex: involved in, NAS PMID:18084303
- NLGN1(+SSA+SSB) - NRXN1-beta(-SS4) complex: involved in, NAS PMID:18084303
